Organism: Xenopus laevis
Source: Gene Ontology annotations
Aspect: cellular component
Evidence codes: IDA direct assay; IEA electronic annotation; ISS sequence or structural similarity

Genes annotated directly (4):
- nemp1.L: located in, IDA PMID:19167377; IEA
- unc50.S (unc-50 homolog S homeolog): located in, ISS; IEA
- unc50.L (unc-50 homolog L homeolog): located in, ISS; IEA
- nemp1.S: located in, IDA PMID:19167377; IEA

Genes annotated directly: located in, IEA (18):
- lbr.S (lamin B receptor S homeolog)
- lemd3.L (LEM domain containing 3 L homeolog)
- lemd3.S (LEM domain containing 3 S homeolog)
- nrm.L (nurim L homeolog)
- plpp6.L (phospholipid phosphatase 6 L homeolog)
- plpp6.S (phospholipid phosphatase 6 S homeolog)
- rnf13.L (ring finger protein 13 L homeolog)
- rnf13.S (ring finger protein 13 S homeolog)
- sigmar1.L (sigma non-opioid intracellular receptor 1 L homeolog)
- slc75a1.L (solute carrier family 75 member 1 L homeolog)
- slc75a1.S (solute carrier family 75 member 1 S homeolog)
- sun1.L (Sad1 and UNC84 domain containing 1 L homeolog)
- sun1.S (Sad1 and UNC84 domain containing 1 S homeolog)
- sun2.L (Sad1 and UNC84 domain containing 2 L homeolog)
- sun2.S (Sad1 and UNC84 domain containing 2 S homeolog)
- tmem120a.L (transmembrane protein 120A L homeolog)
- tmem120b.L (transmembrane protein 120B L homeolog)
- tmem120b.S (transmembrane protein 120B S homeolog)

GO term: nuclear inner membrane
The inner, i.e. lumen-facing, lipid bilayer of the nuclear envelope.
Identifier: GO:0005637
Synonyms: inner nuclear membrane; nucleus inner membrane
Parent terms: is a organelle inner membrane; is a nuclear membrane
